Organism: Homo sapiens
Source: ChEA3 tissue library, heart
Content: genes co-expressed with the factor in samples of this tissue

Co-expressed genes (300):
EBF2, TNXB, DIPK2B, DCN, COL15A1, GIMAP6, LHFPL6, CDKN2C, SPARCL1, NRN1, CD34, SLC14A1, IGIP, BTN3A2, IFIH1, SLFN11, TNFSF10, FBXL3, EBF3, ANGPTL1, ANKRD29, NR3C2, LDAF1, EZH1, CAV2,
SMARCA2, SESN1, ECM2, APOL3, PARP9, PCDH12, FAM162B, ITGA6, KL, PLXDC1, VSTM4, TMEM273, CLEC14A, EBF1, IFI44, FCHO2, DDX60, TENT5A, IFIT3, ZNF25, GIMAP7, SCN4B, ZNF248, MDFIC, MGLL,
BTNL9, OR51E1, PCGF5, P2RY14, RBP7, OSBPL1A, TSHZ1, PMP22, GZF1, ITIH5, SYCP2, CD36, CYYR1, ARHGEF15, NR3C1, CPEB3, MFSD6, CYP4V2, GASK1B, GSAP, TRAK2, IFIT5, HLA-E, OAS3, ADGRF5,
LPAR6, FBXO3, ITM2A, CABP1, CD47, BIVM, LOXHD1, ZNF781, TUBE1, RMDN1, CMPK2, ST8SIA6, HLA-DRA, TSPAN12, C1QTNF2, ANKH, CD300LG, ADPRH, LCP2, NFIA, CASQ2, TOB1, FBXL17, KITLG, PIP5K1B,
AKAP19, CYSLTR2, CARD8, PTPRM, TLL2, ZEB1, ITGA1, PRRX1, RNF13, TRIM69, IQSEC1, GRK5, TMOD2, EIF4E3, LMOD3, CD58, CLEC1A, SEMA3G, LRRC39, PLA2G4C, RERGL, LYRM1, ARL15, CLIC5, PTGR3,
FAXDC2, SGCB, LYRM7, FGL2, MMRN2, SMTN, ZNF181, ABCC9, TNS2, NLRC3, CD74, AVPR1A, PARP14, LMBRD1, CCSER2, LHX6, DGKE, APOD, SLC8B1, ABCA10, MTMR10, CCDC68, CDH23, SBDS, PURA,
RFTN2, TAOK3, NDUFS1, PHYH, ACE2, USHBP1, HSPA12B, EPM2A, NEURL1B, SNTB1, HEYL, CD109, RASSF9, RAPGEF3, PPP1R3G, PIK3R3, KLHL7, ZNF684, RGCC, FAABTP, PTGR2, NIBAN1, SLC6A1, AS3MT, FHL5,
A2M, ESAM, SLAIN2, TRAK1, NEGR1, MINDY2, KPNA4, IFI44L, FLT4, GSN, ESYT2, C1orf21, KCNA2, TINAGL1, SETDB2, TM2D1, CSGALNACT1, TACC1, APPL1, CCN3, SETD7, UBE2D4, TIMM21, SGCG, TCAIM,
CTSO, SUCLG2, NIPSNAP2, RASSF3, LPAR1, FBXO40, RRAGD, CDH5, DLL4, HECW2, MAB21L1, ARHGEF37, MTMR9LP, MEOX1, MYOZ2, PYHIN1, THBS4, HLA-DPA1, MS4A2, RNASE1, FGF1, VWC2, PAG1, KIAA1755, PLEKHF2,
ABHD10, SAR1B, PPP1R3D, OAS2, TXNIP, ACAT1, GIMAP5, ICAM2, PALMD, SOS2, FABP3, EMCN, KCTD9, FAM76A, RD3L, RGS6, SV2B, ENPEP, DPP8, FCHSD2, SMOC2, NDUFAF5, IFNGR1, NHERF2, RBL2,
TMEM67, ZNF41, JAK2, NFE2L1, CAV1, KLF4, MPC1, STAM2, ZNF577, RCOR3, BTN3A3, PRKAA2, GVINP1, ARPIN, PPP2R5C, PAIP2B, MYZAP, MTUS1, SLC25A27, MS4A7, CA4, APOOL, DOCK6, ENPP4, HADHB,
DPY19L2, TCIM, OLFML2A, AGAP2, PTPRB, C3orf70, KCTD18, ASB8, ATG14, TMEM170B, NNT, CLK1, INSC, RABL3, GBP4, OMD, GPRC5B, ETFRF1, ROBO4, PXMP4, ZYG11B, HIGD1B, TNS1, PARM1, IFNAR1

Transcription factor: MEOX2 (mesenchyme homeobox 2)
